Organism: Homo sapiens
Source: GenCC gene-disease validity submissions

Genes (1):
- SUGCT (succinyl-CoA:glutarate-CoA transferase): moderate (autosomal recessive, Ambry Genetics); moderate (autosomal recessive, ClinGen) PMID:18926513 PMID:23893049; strong (autosomal recessive, Labcorp Genetics (formerly Invitae)) PMID:18926513 PMID:23893049; supportive (autosomal recessive, Orphanet) PMID:18926513; 1 more

Disease: glutaric acidemia type 3
Identifier: MONDO:0009283
